ATG4B
Homo sapiens, miEAA, NPInter mature

microRNAs (11):
- hsa-miR-654-3p
- hsa-miR-449b-3p
- hsa-miR-3199
- hsa-miR-421
- hsa-miR-140-3p
- hsa-miR-449a
- hsa-miR-3169
- hsa-miR-549a-3p
- hsa-miR-526b-3p
- hsa-miR-34c-3p
- hsa-miR-34a-3p
